mitotic sister chromatid separation
Sus scrofa, Gene Ontology annotations

The process in which sister chromatids are physically detached from each other during mitosis.

Identifier: GO:0051306
Synonyms: mitotic sister chromatid resolution; sister chromatid separation during mitosis
Parent terms: is a chromosome separation; is a mitotic cell cycle process; part of mitotic sister chromatid segregation
Aspect: biological process
Evidence codes: IBA biological aspect of ancestor; IEA electronic annotation

Genes annotated directly (3):
- NCAPH2 (non-SMC condensin II complex subunit H2): involved in, IBA
- PRODH2 (proline dehydrogenase 2): involved in, IEA; IBA
- TEX14 (testis expressed 14, intercellular bridge forming factor): involved in, IEA; IBA
